Set: Proteins Involved in Muscular Dystrophy, Facioscapulohumeral
Species: Homo sapiens
Database: Enrichr library Elsevier Pathway Collection
Set type: genes taking part in a curated pathway
Resource: http://www.transgene.ru/disease-pathways/

Genes (11):
DEFB103B, DUX4L1, DUX4L9, FRG1, FRG2, KLF15, KPNA2, PITX1, RBFOX1, SLC25A4, SMCHD1
